IRRITABLE BOWEL SYNDROME
Homo sapiens, Enrichr library GWAS Catalog 2025

Set type: genes mapped to variants associated with a trait
Resource: https://www.ebi.ac.uk/gwas

Genes (23):
- ABLIM2 (actin binding LIM protein family member 2)
- CPNE8 (copine 8)
- DPH5 (diphthamide biosynthesis 5)
- EPSTI1 (epithelial stromal interaction 1)
- FGF2 (fibroblast growth factor 2)
- FHIT (fragile histidine triad diadenosine triphosphatase)
- GRID2IP (Grid2 interacting protein)
- HAMP (hepcidin antimicrobial peptide)
- HECW1 (HECT, C2 and WW domain containing E3 ubiquitin protein ligase 1)
- HES6 (hes family bHLH transcription factor 6)
- HLA-C (major histocompatibility complex, class I, C)
- KDELR2 (KDEL endoplasmic reticulum protein retention receptor 2)
- LIG4 (DNA ligase 4)
- MTSS1 (MTSS I-BAR domain containing 1)
- NALF1 (NALCN channel auxiliary factor 1)
- NCAM1 (neural cell adhesion molecule 1)
- NUDT6 (nudix hydrolase 6)
- PCDH15 (protocadherin related 15)
- PIK3CD (phosphatidylinositol-4,5-bisphosphate 3-kinase catalytic subunit delta)
- S1PR1 (sphingosine-1-phosphate receptor 1)
- SPRY1 (sprouty RTK signaling antagonist 1)
- TSLIG3A (tRNA splicing ligase complex subunit 3A)
- WSCD1 (WSC domain sialate O sulfotransferase 1)
